Organism: Homo sapiens
Source: Enrichr library DisGeNET
Set type: genes associated with a disease
Resource: https://www.disgenet.org

Genes (84):
- ADAMTS3 (ADAM metallopeptidase with thrombospondin type 1 motif 3)
- AK2 (adenylate kinase 2)
- APCS (amyloid P component, serum)
- ATM (ATM serine/threonine kinase)
- ATP6AP1 (ATPase H+ transporting accessory protein 1)
- BCL10 (BCL10 immune signaling adaptor)
- BLNK (B cell linker)
- BTK (Bruton tyrosine kinase)
- CARD11 (caspase recruitment domain family member 11)
- CCBE1 (collagen and calcium binding EGF domains 1)
- CCND1 (cyclin D1)
- CD19 (CD19 molecule)
- CD27 (CD27 molecule)
- CD40 (CD40 molecule)
- CD40LG (CD40 ligand)
- CD79A (CD79a molecule)
- CD79B (CD79b molecule)
- CD81 (CD81 molecule)
- CDCA7 (cell division cycle associated 7)
- CFTR (CF transmembrane conductance regulator)
- CLCA4 (chloride channel accessory 4)
- CR2 (complement C3d receptor 2)
- CSF2 (colony stimulating factor 2)
- CTLA4 (cytotoxic T-lymphocyte associated protein 4)
- CXCL12 (C-X-C motif chemokine ligand 12)
- CXCR4 (C-X-C motif chemokine receptor 4)
- DCTN4 (dynactin subunit 4)
- DNMT3B (DNA methyltransferase 3 beta)
- EPO (erythropoietin)
- EXTL3 (exostosin like glycosyltransferase 3)
- FAT4 (FAT atypical cadherin 4)
- FCER2 (Fc epsilon receptor II)
- FCGR2A (Fc gamma receptor IIa)
- FOXP3 (forkhead box P3)
- GAST (gastrin)
- GRP (gastrin releasing peptide)
- HELLS (helicase, lymphoid specific)
- ICOS (inducible T cell costimulator)
- ICOSLG (inducible T cell costimulator ligand)
- IGHM (immunoglobulin heavy constant mu)
- IGLL1 (immunoglobulin lambda like polypeptide 1)
- IKZF1 (IKAROS family zinc finger 1)
- IL10 (interleukin 10)
- IL12RB1 (interleukin 12 receptor subunit beta 1)
- IL21 (interleukin 21)
- JAK3 (Janus kinase 3)
- KRT20 (keratin 20)
- LAMC2 (laminin subunit gamma 2)
- LOC102723996 (ICOS ligand)
- LRBA (LPS responsive beige-like anchor protein)
- LRRC8A (leucine rich repeat containing 8 VRAC subunit A)
- MAN2B1 (mannosidase alpha class 2B member 1)
- MOGS (mannosyl-oligosaccharide glucosidase)
- MS4A1 (membrane spanning 4-domains A1)
- MSN (moesin)
- NFKB1 (nuclear factor kappa B subunit 1)
- NFKB2 (nuclear factor kappa B subunit 2)
- NHEJ1 (non-homologous end joining factor 1)
- PIK3CD (phosphatidylinositol-4,5-bisphosphate 3-kinase catalytic subunit delta)
- PIK3R1 (phosphoinositide-3-kinase regulatory subunit 1)
- POMC (proopiomelanocortin)
- PRKCD (protein kinase C delta)
- RBM8A (RNA binding motif protein 8A)
- RBMS1 (RNA binding motif single stranded interacting protein 1)
- RNF113A (ring finger protein 113A)
- RTEL1 (regulator of telomere elongation helicase 1)
- SERPINA7 (serpin family A member 7)
- SH2D1A (SH2 domain containing 1A)
- SLAMF1 (signaling lymphocytic activation molecule family member 1)
- SLC46A1 (solute carrier family 46 member 1)
- SPINK5 (serine peptidase inhibitor Kazal type 5)
- STAT3 (signal transducer and activator of transcription 3)
- STX1A (syntaxin 1A)
- TCF3 (transcription factor 3)
- TFRC (transferrin receptor)
- TGFB1 (transforming growth factor beta 1)
- TNFRSF11A (TNF receptor superfamily member 11a)
- TNFRSF13B (TNF receptor superfamily member 13B)
- TNFRSF13C (TNF receptor superfamily member 13C)
- TNFSF12 (TNF superfamily member 12)
- TNFSF13 (TNF superfamily member 13)
- TRNT1 (tRNA nucleotidyl transferase 1)
- XIAP (X-linked inhibitor of apoptosis)
- ZBTB24 (zinc finger and BTB domain containing 24)

Gene list: Hypogammaglobulinemia
